SCOC
Homo sapiens, Enrichr library BioPlex 2017

Set type: proteins that physically interact with the named protein or belong to its complex
Resource: http://bioplex.hms.harvard.edu/

Genes (22):
ATG16L1, BFSP2, BLOC1S2, C21orf91, CASP8AP2, CCHCR1, CROCC, DACH1, FEZ1, FEZ2, GCC1, HEATR5A, LUZP1, NRBF2, NUMA1, PAWR, RBBP8, SASS6, SCHIP1, SNAPIN, SSNA1, TBC1D30
